Organism: Danio rerio
Source: Alliance of Genome Resources disease annotations
Evidence codes: IEA electronic annotation

Associated genes (1):
- dot1l (DOT1 like histone lysine methyltransferase): implicated via orthology, IEA based on DOT1L (Hsa)

Disease: acute biphenotypic leukemia
An acute leukemia that is characterized by the occurrence of more than one type of leukemia at the same time resulting from either the occurrence of blasts which coexpress myeloid and T or B lineage antigens or concurrent B and T lineage antigens.
Identifier: DOID:9953
Synonyms: acute B and T cell leukemia; acute biphenotypic leukemias; acute lymphocytic leukemia, B and T cell; B and T cell acute lymphoblastic leukemia; B- and T-cell mixed leukemia; Hybrid Acute Leukemia
Parent terms: is a T-cell non-Hodgkin lymphoma; is a acute leukemia
